# Athetosis

Organism: Homo sapiens
Source: Harmonizome dataset DisGeNET Gene-Phenotype Associations
Set type: phenotype
Association: gene-phenotype associations curated from genetic association studies
Measurement: genetic association by data aggregation from genome-wide association and other genetic association studies

Athetosis (from the Greek word for 'changeable' or 'unfixed') refers to an inability to sustain the muscles of the fingers, toes, tongue, or any other group of muscles in a fixed position. Instead, posture is interrupted by slow, purposeless involuntary movements. (Human Phenotype Ontology, HP_0002305)

Genes (39):
ACO2, ALDH18A1, APTX, AUH, CACNA1A, CACNA1D, CUX2, CYB5A, CYB5R3, EPRS1, FOXG1, FOXRED1, GAMT, GNAO1, KCNA1, KIF1A, KIF5A, NDE1, NGLY1, NPHS1, PDGFB, PDGFRB, PHGDH, PIGN, PIGV,
PRRT2, SLC16A2, SLC17A5, SLC20A2, SLC46A1, SLC6A8, SMPD1, SUCLA2, TRAPPC11, TWNK, UBA5, UBQLN2, UQCRQ, WARS2

Link: https://www.disgenet.org/browser/0/1/0/C0004158
